# GOBP_AXON_EXTENSION_INVOLVED_IN_AXON_GUIDANCE

Organism: Mus musculus
Source: MSigDB 2026.2.Mm, GO biological process

axon extension involved in axon guidance

Members (22):
Alcam, Bmpr2, Cxcl12, Dscam, Hdac6, Megf8, Nrp1, Nrp2, Plxna3, Plxna4, Ryk, Sema3a, Sema3f, Sema5a, Slit1, Slit2, Slit3, Smo, Vegfa, Wnt3, Wnt3a, Wnt5a

Exact source: GO:0048846
